transmembrane transport
Candida parapsilosis CDC317, Gene Ontology annotations

The process in which a solute is transported across a lipid bilayer, from one side of a membrane to the other.

Identifier: GO:0055085
Synonyms: membrane transport
Parent terms: is a transport; is a cellular process
Child terms with annotated genes: amino acid transmembrane transport (3); nucleotide-sugar transmembrane transport (2); polyol transmembrane transport (1); monoatomic ion transmembrane transport (48); vacuolar transmembrane transport (5); phosphate ion transmembrane transport (2); vitamin transmembrane transport (2); oligopeptide transmembrane transport (3); azole transmembrane transport (2); xenobiotic export from cell (10); cytosol to endoplasmic reticulum transport (2); protein transmembrane transport (1); urea transmembrane transport (5); phytochelatin transmembrane transport (1); ammonium transmembrane transport (1); purine-containing compound transmembrane transport (1); import across plasma membrane (13); export across plasma membrane (15); cytosol to Golgi apparatus transport (1); nucleoside transmembrane transport (2); nucleotide transmembrane transport (1); carboxylic acid transmembrane transport (6); mitochondrial transmembrane transport (1)
Aspect: biological process
Evidence codes: IEA electronic annotation

Genes annotated directly: acts upstream of or within, IEA (265):
AGC1, AGP2, ALP1, ALR1, ATM1, CAN1, CCH1, CDR1, CDR1B, CDR3, CPAR2_100280, CPAR2_100330, CPAR2_100490, CPAR2_100560, CPAR2_100570, CPAR2_101830, CPAR2_101860, CPAR2_101870, CPAR2_102100, CPAR2_102760, CPAR2_103130, CPAR2_103160, CPAR2_103310, CPAR2_103340, CPAR2_103530,
CPAR2_104260, CPAR2_106670, CPAR2_106680, CPAR2_106690, CPAR2_106700, CPAR2_107230, CPAR2_108070, CPAR2_108090, CPAR2_108210, CPAR2_108220, CPAR2_108340, CPAR2_108350, CPAR2_108360, CPAR2_108370, CPAR2_108860, CPAR2_108880, CPAR2_109050, CPAR2_109690, CPAR2_109920, CPAR2_110160, CPAR2_200150, CPAR2_200220, CPAR2_200240, CPAR2_200830, CPAR2_200880,
CPAR2_200970, CPAR2_201440, CPAR2_201900, CPAR2_201990, CPAR2_202580, CPAR2_203150, CPAR2_203280, CPAR2_203500, CPAR2_203510, CPAR2_203890, CPAR2_204490, CPAR2_204940, CPAR2_205440, CPAR2_205610, CPAR2_207250, CPAR2_207260, CPAR2_207270, CPAR2_207430, CPAR2_207540, CPAR2_208110, CPAR2_208160, CPAR2_208190, CPAR2_208760, CPAR2_209010, CPAR2_209680,
CPAR2_209690, CPAR2_209700, CPAR2_210150, CPAR2_210750, CPAR2_211030, CPAR2_212080, CPAR2_212100, CPAR2_212230, CPAR2_212350, CPAR2_212360, CPAR2_212370, CPAR2_212440, CPAR2_212850, CPAR2_212860, CPAR2_213230, CPAR2_213240, CPAR2_213250, CPAR2_300590, CPAR2_300670, CPAR2_300680, CPAR2_300730, CPAR2_300740, CPAR2_300750, CPAR2_300760, CPAR2_300770,
CPAR2_301120, CPAR2_301130, CPAR2_301470, CPAR2_301480, CPAR2_301550, CPAR2_301640, CPAR2_301750, CPAR2_400100, CPAR2_400160, CPAR2_400230, CPAR2_400790, CPAR2_401120, CPAR2_401580, CPAR2_402040, CPAR2_402050, CPAR2_403220, CPAR2_403640, CPAR2_403670, CPAR2_403710, CPAR2_403820, CPAR2_403890, CPAR2_405280, CPAR2_406070, CPAR2_406250, CPAR2_407080,
CPAR2_407240, CPAR2_407250, CPAR2_407290, CPAR2_407300, CPAR2_407310, CPAR2_407560, CPAR2_407570, CPAR2_502820, CPAR2_503090, CPAR2_503260, CPAR2_504220, CPAR2_600460, CPAR2_600730, CPAR2_600780, CPAR2_601040, CPAR2_601960, CPAR2_602360, CPAR2_603800, CPAR2_700010, CPAR2_700030, CPAR2_700050, CPAR2_700120, CPAR2_700370, CPAR2_700990, CPAR2_701630,
CPAR2_701650, CPAR2_702920, CPAR2_702940, CPAR2_702950, CPAR2_702960, CPAR2_702970, CPAR2_703320, CPAR2_703330, CPAR2_703390, CPAR2_703450, CPAR2_703800, CPAR2_800230, CPAR2_800240, CPAR2_800250, CPAR2_800280, CPAR2_801110, CPAR2_801480, CPAR2_801490, CPAR2_801500, CPAR2_801660, CPAR2_801820, CPAR2_802070, CPAR2_802240, CPAR2_802690, CPAR2_802700,
CPAR2_802710, CPAR2_802720, CPAR2_802890, CPAR2_803030, CPAR2_803540, CPAR2_804220, CPAR2_804280, CPAR2_804410, CPAR2_804430, CPAR2_804630, CPAR2_806120, CPAR2_806290, CPAR2_806710, CPAR2_806720, CPAR2_807810, CPAR2_807890, CPAR2_807900, CPAR2_807910, CPAR2_808330, CPAR2_808390, CPAR2_808400, CPAR2_808410, DUR3, DUR4, ECM3,
FCY21, FCY23, GAP2, GAP4, GAP6, GEF2, GPT1, HBT1, HBT2, HBT3, HBT4, HGT13, HGT17, HGT18, HGT19, HGT3, HGT4, HGT5, HIP1, HNM1, HST6, HUT1, ITR1, LEU5, LYP1,
MDL1, MDL2, MDR1, MDR1B, MIR1, MLT1, MNR2, MRS2, MRS4, MTM1, MUP1, NAG4, NHX1, OAC1, OPT1, OPT6, OPT7, PHO87, PHO91, POR1, PTR2, PXA1, PXA2, SFC1, SGE1,
SNQ2, SSU1, SSY1, TNA1, TOM40, TPO3, TPO4, TPO5, TRK1, XUT1, YMC1, YMC2, YOR1, ZRT1, ZRT2

Further genes annotated to more specific terms (49):
- CNT (Cntp)
- FTR1
- SMF12 (divalent metal ion transporter)
- YCF1 (ATP-binding cassette glutathione S-conjugate transporter)
- CNH1 (Cnh1p)
- VMA5 (H(+)-transporting V1 sector ATPase subunit C)
- atp9 (ATP synthase subunit 9)
- MID1 (Mid1p)
- PEX7 (Pex7p)
- SLY41 (Sly41p)
- VMA2 (H(+)-transporting V1 sector ATPase subunit B)
- VMA4 (H(+)-transporting V1 sector ATPase subunit E)
- FLC2 (flavin adenine dinucleotide transporter)
- PMA1 (H(+)-exporting P2-type ATPase)
- VMA13 (H(+)-transporting V1 sector ATPase subunit H)
- ATP2 (F1F0 ATP synthase subunit beta)
- CPAR2_103860 (DNA-binding ATPase)
- CPAR2_805630 (FTR1 family protein)
- CPAR2_202660 (H(+)-transporting V0 sector ATPase subunit c'')
- CPAR2_402330 (H(+)-transporting V0 sector ATPase subunit d)
- CTR1 (high-affinity Cu transporter)
- TFP1 (H(+)-transporting V1 sector ATPase subunit A)
- CPAR2_402410 (nucleoside transmembrane transporter)
- ENA2 (Na(+)-exporting P-type ATPase)
- AVT4 (Avt4p)
- PMC1 (calcium-transporting ATPase)
- CPAR2_403020 (Zn(2+) transporter)
- VMA11 (H(+)-transporting V0 sector ATPase subunit c')
- CPAR2_208050 (uncharacterized protein)
- CPAR2_808640 (uncharacterized protein)
- STV1 (Stv1p)
- AAC1
- HAK1 (Hak1p)
- CTR2 (low-affinity Cu transporter)
- VPH1 (H(+)-transporting V0 sector ATPase subunit a)
- CUP5 (H(+)-transporting V0 sector ATPase subunit c)
- CPAR2_503660 (uncharacterized protein)
- ATP1 (F1F0 ATP synthase subunit alpha)
- FRP2 (Frp2p)
- VMA7 (H(+)-transporting V1 sector ATPase subunit F)
- FET3
- FRP1 (Frp1p)
- CPAR2_212610 (H(+)-transporting V0 sector ATPase subunit e)
- CPAR2_406420 (fluoride transporter)
- PMR1 (Ca(2+)/Mn(2+)-transporting P-type ATPase)
- FTH2 (Fth2p)
- VMA10 (H(+)-transporting V1 sector ATPase subunit G)
- CPAR2_406100 (Cu/Pi carrier)
- TOK1 (Tok1p)
